Organism: Homo sapiens
Source: Probes & Drugs

Targets (4):
- KDM4E (lysine demethylase 4E): biochemical pActivity 4.5
- OPRK1 (opioid receptor kappa 1): cellular pActivity 5.58
- DYRK1A (dual specificity tyrosine phosphorylation regulated kinase 1A): biochemical pActivity 5.33
- FTL (ferritin light chain): biochemical pActivity 4.7

Compound: ANISOCOUMARIN H
